Organism: Mus musculus
Source: miEAA, GO Annotations indirect mature

microRNAs (5):
mmu-miR-124-3p, mmu-miR-19b-3p, mmu-miR-223-3p, mmu-miR-301b-3p, mmu-miR-883b-5p

microRNA set: 3M complex (GO:1990393)
